# respiratory burst

Organism: Danio rerio
Source: ZFIN single-gene phenotypes, by affected structure or process
Aspect: biological process

A phase of elevated metabolic activity, during which oxygen consumption increases; this leads to the production, by an NADH dependent system, of hydrogen peroxide (H2O2), superoxide anions and hydroxyl radicals.

Genes whose perturbation gives this phenotype (2):
- ncf1 (neutrophil cytosolic factor 1): (decreased process quality) WT + MO1-ncf1 ZDB-PUB-110523-10; (decreased process quality) WT + MO2-ncf1 ZDB-PUB-110523-10
- cybb (cytochrome b-245 beta chain): (decreased process quality) WT + MO1-cybb ZDB-PUB-110523-10

Further genes annotated to more specific terms (2):
cftr, sod2

Identifier: GO:0045730
Synonyms: metabolic burst; oxidative burst
Parent terms: is a metabolic process
Child terms with annotated genes: respiratory burst involved in defense response (2)
